Gene set: Hereditary disturbances in tooth structure
Species: Homo sapiens
Database: Enrichr library PheWeb 2019
Set type: genes mapped to variants associated with a trait
Resource: http://pheweb.sph.umich.edu/

Genes (9):
NRXN1, ASF1A, MCM9, ZC3H11D, FUT8, CEP85L, COX10, PRIM2, RP11-321M21.3
